peptidyl-lysine trimethylation
Homo sapiens, miEAA, miRPathDB GO Biological process mature

microRNAs (4):
hsa-miR-199a-5p, hsa-miR-26a-5p, hsa-miR-29c-3p, hsa-miR-331-3p
